# Brain expression cluster 4: Non-specific - mRNA splicing & Cell cycle

Organism: Homo sapiens
Source: Human Protein Atlas

Genes (198):
NPIPB9, USP17L23, NPIPB13, CLPTM1, ATXN7, FOXF2, TAMM41, ZNF571, WRN, SPDYE21, C8orf44-SGK3, PNISR, DDX5, ENTPD7, GABRP, CPSF7, CCDC124, NPIPB3, EXOSC10, SFTPB, MTERF4, ZFP3, EIF5AL1, CDK11A, FAM186B,
DEFB131B, SPDYE10, ENSG00000251012, GLI4, CLYBL, NPIPA7, NPIPB12, KMT2B, PGLYRP3, BICRA, RPL39L, VN1R2, NBPF26, ZNF41, POMZP3, RBM33, TEX101, TREML2, ENSG00000254692, NVL, SGIP1, ARL10, LUC7L2, SSUH2, SCAP,
FRG1, CCDC116, EP400, SULT1A4, NUTM2B, SRRM2, DBF4B, HUS1B, KMT2D, ENSG00000285827, ENSG00000267157, CDK12, SCIMP, TSPAN16, SPDYE1, ADD1, NPIPB2, WIPF2, SPIN2A, GINS1, ZCCHC8, RNPC3, TSC2, LUC7L, COG5,
SAFB2, NCOA6, ENSG00000268465, DDX46, NPIPA2, AGAP4, RBM25, IL5, SUPT5H, NPIPB7, UBAP2L, SPDYE5, UGGT1, SPDYE3, NPIPA9, SRSF11, POM121, FAM222B, ATXN2L, DYNC2I1, TCTN1, C3orf62, IGLJ6, NPIPA6, ACOT6,
ARL13A, ENSG00000288681, OR4K17, REXO5, CISD3, GON4L, NOL4L, ZNF888, YLPM1, CIZ1, STH, CNOT3, SRCAP, NPIPB4, ZNF211, LYSET, CABP5, ERVH48-1, POLR3G, ZRSR2, DROSHA, TCEAL5, MPV17L, NPIPB11, ATXN7L1,
TNRC6A, TPCN2, PLK1, TCOF1, SCAF4, CLDND2, MPHOSPH8, SRP68, RSRC2, RBM6, ZNF605, ZNF99, GPATCH4, SYSRN, CYP2A7, RBM12, CCDC82, UPF3B, PABPN1, MKS1, NPIPB15, NUFIP2, TFPT, CCDC57, ZNF616,
KIF16B, ZNF417, NEDD8-MDP1, NPIPB5, OR5H1, METTL21C, SLC35G6, ATN1, MED15, ASDURF, POLR2J2, MC2R, ZNF354B, BRD4, RAET1E, ZNF142, CEACAM19, SPDYE4, SH2B1, TBP, RBM39, ACKR5, ATXN2, SUPT6H, HHLA2,
SRP14, ZNF75A, SNRNP70, ARID1A, EFCAB5, SCGB3A2, POLR2J3, HIVEP3, IGLC7, RPS6KB1, ZNF575, NPIPA3, SEC24C, GPS2, ASIP, POM121C, LHB, NPIPA5, ESRP2, HMGB3, PSMF1, FAM193A, PRPF39
